Organism: Homo sapiens
Source: Harmonizome dataset HMDB Metabolites of Enzymes
Set type: metabolite
Association: protein-metabolite associations by manual literature curation
Measurement: association by literature curation

Genes (34):
- DGAT1 (diacylglycerol O-acyltransferase 1)
- MOGAT2 (monoacylglycerol O-acyltransferase 2)
- MTTP (microsomal triglyceride transfer protein)
- CPT2 (carnitine palmitoyltransferase 2)
- CPT1A (carnitine palmitoyltransferase 1A)
- APOE (apolipoprotein E)
- LIPC (lipase C, hepatic type)
- LIPF (lipase F, gastric type)
- APOA4 (apolipoprotein A4)
- MGLL (monoglyceride lipase)
- LIPA (lipase A, lysosomal acid type)
- LPL (lipoprotein lipase)
- CEL (carboxyl ester lipase)
- P4HB (prolyl 4-hydroxylase subunit beta)
- PNLIP (pancreatic lipase)
- CPT1B (carnitine palmitoyltransferase 1B)
- PNPLA3 (patatin like domain 3, 1-acylglycerol-3-phosphate O-acyltransferase)
- CD36 (CD36 molecule (CD36 blood group))
- PNPLA4 (patatin like domain 4, phospholipase and triacylglycerol lipase)
- MOGAT1 (monoacylglycerol O-acyltransferase 1)
- LIPG (lipase G, endothelial type)
- LIPE (lipase E, hormone sensitive type)
- SLC27A1 (solute carrier family 27 member 1)
- MOGAT3 (monoacylglycerol O-acyltransferase 3)
- APOA1 (apolipoprotein A1)
- PNLIPRP2 (pancreatic lipase related protein 2 (gene/pseudogene))
- PLB1 (phospholipase B1)
- CES1 (carboxylesterase 1)
- DGAT2 (diacylglycerol O-acyltransferase 2)
- APOA5 (apolipoprotein A5)
- PNLIPRP1 (pancreatic lipase related protein 1)
- CETP (cholesteryl ester transfer protein)
- APOB (apolipoprotein B)
- APOC3 (apolipoprotein C3)

Gene set: TG(18:4(6Z,9Z,12Z,15Z)/15:0/o-18:0)
Link: http://www.hmdb.ca/metabolites/HMDB55368
